Organism: Arabidopsis thaliana
Source: Gene Ontology annotations
Aspect: molecular function
Evidence codes: IDA direct assay; NAS non-traceable author statement

Genes annotated directly (3):
- DPE2 (disproportionating enzyme 2): enables, IDA PMID:16640603
- CRB (chloroplast RNA binding protein): enables, IDA PMID:21087810
- ARD3 (acireductone dioxygenase 3): enables, NAS PMID:16648215

Further genes annotated to more specific terms (2):
AT2G23450, AT5G59660

GO term: heteropolysaccharide binding
Binding to a heteropolysaccharide, a glycan composed of more than one type of monosaccharide residue.
Identifier: GO:0010297
Synonyms: heteroglycan binding
Parent terms: is a polysaccharide binding
Child terms with annotated genes: pectin binding (2)
